Organism: Saccharomyces cerevisiae S288C
Source: Alliance of Genome Resources disease annotations
Evidence codes: IEA electronic annotation

Associated genes (23):
- BSD2 (Bsd2p): marker via orthology, IEA based on Ndfip1 (Rno)
- CLA4 (serine/threonine protein kinase CLA4): marker via orthology, IEA based on PAK1 (Hsa)
- HMG1 (hydroxymethylglutaryl-CoA reductase (NADPH) HMG1): implicated via orthology, IEA based on HMGCR (Hsa), Hmgcr (Rno)
- HMG2 (hydroxymethylglutaryl-CoA reductase (NADPH) HMG2): implicated via orthology, IEA based on HMGCR (Hsa), Hmgcr (Rno)
- HMX1 (Hmx1p): implicated via orthology, IEA based on HMOX1 (Hsa)
- HOG1 (mitogen-activated protein kinase HOG1): implicated via orthology, IEA based on Mapk8 (Rno)
- MET12 (methylenetetrahydrofolate reductase (NAD(P)H) MET12): implicated via orthology, IEA based on MTHFR (Hsa)
- MET13 (methylenetetrahydrofolate reductase (NAD(P)H) MET13): implicated via orthology, IEA based on MTHFR (Hsa)
- MYO1 (myosin 1): implicated via orthology, IEA based on MYH15 (Hsa)
- NPP1 (nucleotide diphosphatase/phosphodiesterase NPP1): implicated via orthology, IEA based on ENPP1 (Hsa)
- NPP2 (nucleotide diphosphatase/phosphodiesterase NPP2): implicated via orthology, IEA based on ENPP1 (Hsa)
- PDE2 (3',5'-cyclic-nucleotide phosphodiesterase PDE2): implicated via orthology, IEA based on PDE4D (Hsa) | marker via orthology, IEA based on Pde4d (Rno)
- PKC1 (protein kinase C): implicated via orthology, IEA based on Prkcd (Rno)
- RPD3 (histone deacetylase RPD3): marker via orthology, IEA based on HDAC2 (Hsa), Hdac1 (Rno), Hdac2 (Rno)
- RSP5 (NEDD4 family E3 ubiquitin-protein ligase): marker via orthology, IEA based on Nedd4l (Rno)
- SKM1 (putative serine/threonine protein kinase SKM1): marker via orthology, IEA based on PAK1 (Hsa)
- SSA1 (Hsp70 family ATPase SSA1): implicated via orthology, IEA based on HSPA1B (Hsa)
- SSA2 (Hsp70 family chaperone SSA2): implicated via orthology, IEA based on HSPA1B (Hsa)
- SSA3 (Hsp70 family ATPase SSA3): implicated via orthology, IEA based on HSPA1B (Hsa)
- SSA4 (Hsp70 family chaperone SSA4): implicated via orthology, IEA based on HSPA1B (Hsa)
- STE20 (mitogen-activated protein kinase kinase kinase kinase STE20): marker via orthology, IEA based on PAK1 (Hsa)
- VMR1 (putative ATP-binding cassette multidrug transporter VMR1): implicated via orthology, IEA based on ABCC8 (Hsa)
- YNR064C (epoxide hydrolase): implicated via orthology, IEA based on Ephx2 (Rno); IEA based on EPHX2 (Hsa)

Further genes annotated to more specific terms (59):
- ABF2 (DNA-binding protein ABF2)
- ADO1 (adenosine kinase)
- ALD2 (aldehyde dehydrogenase (NAD(+)) ALD2)
- ALD3 (aldehyde dehydrogenase (NAD(+)) ALD3)
- ALD4 (aldehyde dehydrogenase (NADP(+)) ALD4)
- ALD5 (aldehyde dehydrogenase (NAD(P)(+)) ALD5)
- ALD6 (aldehyde dehydrogenase (NADP(+)) ALD6)
- APL1 (Apl1p)
- APL2 (Apl2p)
- AQY1 (Aqy1p)
- BNI4 (Bni4p)
- CDC21 (thymidylate synthase)
- CDC24 (Rho family guanine nucleotide exchange factor CDC24)
- CDC25 (Ras family guanine nucleotide exchange factor CDC25)
- CUP9 (Cup9p)
- CYS4 (cystathionine beta-synthase CYS4)
- DYN2 (dynein light chain)
- ENT1 (epsin)
- ENT2 (epsin)
- FOL2 (GTP cyclohydrolase I)
- FRE7 (putative ferric-chelate reductase)
- FUS3 (mitogen-activated serine/threonine-protein kinase FUS3)
- GLN1 (glutamate--ammonia ligase)
- HRP1 (Hrp1p)
- HST1 (histone deacetylase HST1)
- KSS1 (mitogen-activated serine/threonine-protein kinase KSS1)
- MGE1 (mitochondrial nucleotide exchange factor MGE1)
- MHT1 (S-adenosylmethionine-homocysteine S-methyltransferase MHT1)
- MRK1 (putative serine/threonine protein kinase MRK1)
- NHP6A (high-mobility group nucleosome-binding protein)
- NMA111 (Nma111p)
- OGG1 (8-oxoguanine glycosylase OGG1)
- PMC1 (calcium-transporting ATPase PMC1)
- POL4 (DNA-directed DNA polymerase IV)
- PPH21 (phosphoprotein phosphatase 2A catalytic subunit PPH21)
- PPH22 (phosphoprotein phosphatase 2A catalytic subunit PPH22)
- PTP3 (tyrosine protein phosphatase PTP3)
- RAD26 (DNA-dependent ATPase RAD26)
- RIM11 (serine/threonine protein kinase RIM11)
- SAM4 (S-adenosylmethionine-homocysteine S-methyltransferase SAM4)
- SIR2 (NAD-dependent histone deacetylase SIR2)
- SOD1 (superoxide dismutase SOD1)
- SSE2 (adenyl-nucleotide exchange factor SSE2)
- SUI2 (translation initiation factor eIF2 subunit alpha)
- TDH1 (glyceraldehyde-3-phosphate dehydrogenase (phosphorylating) TDH1)
- TDH2 (glyceraldehyde-3-phosphate dehydrogenase (phosphorylating) TDH2)
- TDH3 (glyceraldehyde-3-phosphate dehydrogenase (phosphorylating) TDH3)
- TOK1 (Tok1p)
- TOM40 (TOM complex pore protein TOM40)
- TOR1 (phosphatidylinositol kinase-related protein kinase TOR1)
- TOR2 (phosphatidylinositol kinase-related protein kinase TOR2)
- TRE2 (putative zinc metalloprotease)
- ULA1 (Ula1p)
- VPS30 (beclin 1)
- VPS70 (putative zinc metalloprotease)
- VPS73 (putative sugar transporter)
- VVS1 (Vvs1p)
- YAP1802 (Yap1802p)
- ZWF1 (glucose-6-phosphate dehydrogenase)

Disease: stroke
A cerebrovascular disease that is characterized by disruption of blood flow to the brain resulting in damage to brain cells due to a lack of oxygen.
Identifier: DOID:0051061
Synonyms: Acute Cerebrovascular Accident; acute cerebrovascular accidents; Acute Stroke; Acute Strokes; Apoplexy; Brain Vascular Accident
Parent terms: is a cerebrovascular disease
Child terms with annotated genes: ischemic stroke (2); brain infarction (62)
